# mitotic G1 DNA damage checkpoint signaling

Organism: Rattus norvegicus
Source: Gene Ontology annotations
Aspect: biological process
Evidence codes: IEA electronic annotation; ISO sequence orthology; ISS sequence or structural similarity

A signal transduction process that contributes to a mitotic cell cycle G1/S transition DNA damage checkpoint.

Genes annotated directly (8):
- Ccnd1 (cyclin D1): involved in, ISS; IEA; ISO
- Cdkn1a (cyclin-dependent kinase inhibitor 1A): acts upstream of, ISO
- Fbxo31 (F-box protein 31): involved in, ISS; ISO
- Gigyf2 (GRB10 interacting GYF protein 2): acts upstream of or within, ISO
- Muc1 (mucin 1, cell surface associated): acts upstream of, ISO
- Tp53 (tumor protein p53): acts upstream of or within, ISO | involved in, ISO
- Trex1 (three prime repair exonuclease 1): acts upstream of or within, ISO
- Triap1 (TP53 regulated inhibitor of apoptosis 1): acts upstream of, ISO

Genes annotated directly: involved in, ISO (7):
- Rps27l (ribosomal protein S27-like)
- Prkdc (protein kinase, DNA-activated, catalytic subunit)
- Rpa2 (replication protein A2)
- Sde2 (spliceosome associated SDE2)
- Dgkz (diacylglycerol kinase zeta)
- Wac (WW domain containing adaptor with coiled-coil)
- Rfwd3 (ring finger and WD repeat domain 3)

Identifier: GO:0031571
Synonyms: intracellular signal transduction involved in G1 DNA damage checkpoint; intracellular signal transduction involved in G1/S DNA damage checkpoint; intracellular signal transduction pathway involved in G1 DNA damage checkpoint; intracellular signal transduction pathway involved in G1/S DNA damage checkpoint; intracellular signaling cascade involved in G1 DNA damage checkpoint; intracellular signaling cascade involved in G1/S DNA damage checkpoint
Parent terms: is a mitotic DNA damage checkpoint signaling; is a mitotic G1/S transition checkpoint signaling
